Chromosome 17 deletion
Homo sapiens, Enrichr library Rare Diseases GeneRIF Gene Lists

Set type: genes associated with a disease
Resource: https://www.ncbi.nlm.nih.gov/gene/about-generif

Genes (12):
- TBX4 (T-box transcription factor 4)
- DEL17Q12 (Chromosome 17q12 deletion syndrome)
- TNFRSF13B (TNF receptor superfamily member 13B)
- ASPA (aspartoacylase)
- PMP22 (peripheral myelin protein 22)
- TBX2 (T-box transcription factor 2)
- KANSL1 (KAT8 regulatory NSL complex subunit 1)
- MYC (MYC proto-oncogene, bHLH transcription factor)
- FKBP10 (FKBP prolyl isomerase 10)
- MYCN (MYCN proto-oncogene, bHLH transcription factor)
- TOP2A (DNA topoisomerase II alpha)
- TP53 (tumor protein p53)
